Organism: Homo sapiens
Source: Human Phenotype Ontology gene annotations

Genes with this phenotype in their diseases (1):
- GCLC (glutamate-cysteine ligase catalytic subunit): gamma-glutamylcysteine synthetase deficiency (OMIM:230450, 3/3)

Phenotype: Reduced erythrocyte gamma-glutamyl cysteine synthetase activity
Activity of gamma-glutamylcysteine synthetase (EC 6.3.2.2) in erythrocytes below the lower limit of normal.
Identifier: HP:6000132
Synonyms: Gamma-glutamyl cysteine synthetase low in erythrocytes
Parent terms: is a Abnormal erythrocyte enzyme concentration or activity
